PD243748
Homo sapiens, Probes & Drugs

Targets (52):
- AKT1 (AKT serine/threonine kinase 1): biochemical pActivity 6.3
- AKT2 (AKT serine/threonine kinase 2): biochemical pActivity 6.0
- AKT3 (AKT serine/threonine kinase 3): biochemical pActivity 5.6
- AURKB (aurora kinase B): biochemical pActivity 6.3
- AXL (AXL receptor tyrosine kinase): biochemical pActivity 6.6
- BRSK1 (BR serine/threonine kinase 1): biochemical pActivity 5.3
- CAMK1 (calcium/calmodulin dependent protein kinase I): biochemical pActivity 5.5
- CAMK2B (calcium/calmodulin dependent protein kinase II beta): biochemical pActivity 5.1
- CAMK2D (calcium/calmodulin dependent protein kinase II delta): biochemical pActivity 5.7
- CAMK2G (calcium/calmodulin dependent protein kinase II gamma): biochemical pActivity 5.5
- CDC42BPA (CDC42 binding protein kinase alpha): biochemical pActivity 5.4
- CDK2 (cyclin dependent kinase 2): biochemical pActivity 5.9
- CDK5 (cyclin dependent kinase 5): biochemical pActivity 6.0
- CLK2 (CDC like kinase 2): biochemical pActivity 5.5
- CLK4 (CDC like kinase 4): biochemical pActivity 6.1
- CSNK1G2 (casein kinase 1 gamma 2): biochemical pActivity 5.3
- DAPK3 (death associated protein kinase 3): biochemical pActivity 6.2
- DYRK4 (dual specificity tyrosine phosphorylation regulated kinase 4): biochemical pActivity 5.8
- ERBB2 (erb-b2 receptor tyrosine kinase 2): biochemical pActivity 6.0
- GSK3A (glycogen synthase kinase 3 alpha): biochemical pActivity 5.8
- GSK3B (glycogen synthase kinase 3 beta): biochemical pActivity 6.1
- IRAK1 (interleukin 1 receptor associated kinase 1): biochemical pActivity 5.6
- MAP3K20 (mitogen-activated protein kinase kinase kinase 20): biochemical pActivity 5.4
- MAP4K2 (mitogen-activated protein kinase kinase kinase kinase 2): biochemical pActivity 5.8
- MAP4K4 (mitogen-activated protein kinase kinase kinase kinase 4): biochemical pActivity 5.4
- MAP4K5 (mitogen-activated protein kinase kinase kinase kinase 5): biochemical pActivity 6.2
- MAPKAPK2 (MAPK activated protein kinase 2): biochemical pActivity 5.3
- MAPKAPK3 (MAPK activated protein kinase 3): biochemical pActivity 5.7
- MAPKAPK5 (MAPK activated protein kinase 5): biochemical pActivity 7.1
- MELK (maternal embryonic leucine zipper kinase): biochemical pActivity 6.7
- MINK1 (misshapen like kinase 1): biochemical pActivity 5.9
- NEK2 (NIMA related kinase 2): biochemical pActivity 6.2
- PASK (PAS domain containing serine/threonine kinase): biochemical pActivity 5.9
- PBK (PDZ binding kinase): biochemical pActivity 5.8
- PHKG2 (phosphorylase kinase catalytic subunit gamma 2): biochemical pActivity 5.8
- PIM1 (Pim-1 proto-oncogene, serine/threonine kinase): biochemical pActivity 6.2
- PIM3 (Pim-3 proto-oncogene, serine/threonine kinase): biochemical pActivity 6.2
- PKN2 (protein kinase N2): biochemical pActivity 5.2
- PLK1 (polo like kinase 1): biochemical pActivity 5.3
- PLK3 (polo like kinase 3): biochemical pActivity 6.1
- PLK4 (polo like kinase 4): biochemical pActivity 5.7
- PRKAA1 (protein kinase AMP-activated catalytic subunit alpha 1): biochemical pActivity 6.6
- PRKCG (protein kinase C gamma): biochemical pActivity 5.3
- PRKCI (protein kinase C iota): biochemical pActivity 6.0
- PRKD2 (protein kinase D2): biochemical pActivity 5.8
- RPS6KA3 (ribosomal protein S6 kinase A3): biochemical pActivity 5.6
- RPS6KA5 (ribosomal protein S6 kinase A5): biochemical pActivity 5.8
- SRMS (src-related kinase lacking C-terminal regulatory tyrosine and N-terminal myristylation sites): biochemical pActivity 5.8
- SRPK1 (SRSF protein kinase 1): biochemical pActivity 6.4
- SYK (spleen associated tyrosine kinase): biochemical pActivity 5.8
- TAOK1 (TAO kinase 1): biochemical pActivity 5.4
- TSSK2 (testis specific serine kinase 2): biochemical pActivity 6.3
